IgG binding
Homo sapiens, Gene Ontology annotations

Binding to an immunoglobulin of an IgG isotype.

Identifier: GO:0019864
Parent terms: is a immunoglobulin binding
Aspect: molecular function
Evidence codes: IBA biological aspect of ancestor; IDA direct assay; IEA electronic annotation

Genes annotated directly (12):
- C1QA (complement C1q A chain): contributes to, IDA (part of complement activation, classical pathway; directly positively regulates serine-type endopeptidase activity) PMID:29449492 | enables, IDA PMID:24626930; IDA PMID:3258649; IDA PMID:6776418
- C1QB (complement C1q B chain): contributes to, IDA (part of complement activation, classical pathway; directly positively regulates serine-type endopeptidase activity) PMID:29449492 | enables, IDA PMID:24626930; IDA PMID:3258649; IDA PMID:6776418
- C1QC (complement C1q C chain): contributes to, IDA (part of complement activation, classical pathway; directly positively regulates serine-type endopeptidase activity) PMID:29449492 | enables, IDA PMID:24626930; IDA PMID:3258649; IDA PMID:6776418
- FCER1G (Fc epsilon receptor Ig): enables, IEA
- FCGR1A (Fc gamma receptor Ia): enables, IBA; IEA
- FCGR1BP (Fc gamma receptor Ib, pseudogene): enables, IBA
- FCGR2A (Fc gamma receptor IIa): enables, IBA
- FCGR2B (Fc gamma receptor IIb): enables, IDA (part of low-affinity IgG receptor activity) PMID:2142460; IBA
- FCGR2C (Fc gamma receptor IIc (gene/pseudogene)): enables, IBA
- FCGRT (Fc gamma receptor and transporter): enables, IDA PMID:7964511
- PIP (prolactin induced protein): enables, IDA PMID:14638438
- UMOD (uromodulin): enables, IDA PMID:20798515
